Organism: Homo sapiens
Source: Orphanet rare diseases and associated genes

Associated genes (1):
- LCP2 (lymphocyte cytosolic protein 2): disease-causing germline mutation(s), PMID:33231617

Disease: T-B+NK+ severe combined immunodeficiency due to LCP2 deficiency
Identifier: ORPHA:720371
Parent terms: is a T-B+NK+ severe combined immunodeficiency
